Organism: Homo sapiens
Source: MSigDB 2026.2.Hs, GO biological process

Members (227):
PSMA4, TSPO, DCC, IRF1, MT3, ATOH1, IGF1, TNF, TLR3, GSK3B, MIR222, MIR221, CDKL3, GLI3, CDKN2A, BCL11A, TRIM46, PSMB8, PSMA6, NOG, MYC, PTHLH, TSC22D1, S1PR3, TRIM11,
SKI, TMEM176B, SOX10, WEE2, TREM2, F2, GSK3A, LTF, NF1, ZFPM1, DICER1, APPL2, DAAM2, IGDCC4, SEMA3G, PTN, ARHGAP4, SEMA5A, HES1, GORASP1, KIAA0319, ZNF675, TNFSF4, CERS2, PSMB3,
HMGB1, IL6, MIR21, CTNNB1, MAP2, CDK6, NR1D1, CCL3, CALCA, CNTF, REST, TRIB1, LILRB4, KISS1, RARA, IL17D, SEMA6D, TMEM98, DUSP10, SYT4, ADIPOQ, IFNB1, MIR181B1, STAT5A, SOX11,
ZC3H8, MIR181C, TTPA, IL1B, MIR486-1, RAG2, RNF6, CLEC12A, SMAD7, RC3H2, LILRB3, RFLNB, ULK1, MIR146A, TAOK3, CR1, NOTCH1, FOXP3, PAX6, GPR137B, BMP4, ZBTB7B, LRP4, ANXA1, DUSP18,
THY1, IHH, RGMA, FGF13, PTPN2, CARTPT, RTN4, EPHA7, TMEM131L, SORL1, RTN4R, HOOK3, ID2, ABCC8, GDPD2, RUFY3, RNF10, HSPA9, MAFB, IFNA2, CFL1, ULK2, APCS, SPP1, SFRP1,
DYNLT1, GPR137, PAEP, STAC2, CCL11, HLA-G, IDH2, IFNL1, FBXW7, PTEN, PSMB10, HES5, RFLNA, FOXJ1, SIRT2, RUNX3, TCTA, MIR125B1, LDLR, INHBA, INPP5D, YWHAH, EDNRB, DIP2B, RAPGEF2,
B2M, TRAK2, PSMA3, MAG, NPPC, RHOB, RC3H1, C1QC, HOXA7, LHX2, ASCL2, MIR29B1, KISS1R, TRPC5, MBD1, DRD3, CD69, MDK, ERFE, LGALS1, NEGR1, LILRB1, CDH1, CEACAM1, RUNX1,
TNFSF18, SLIT1, PSMB1, JAK3, FCGR2B, PRTG, MCF2, FBN1, PCM1, LRRC17, PSMA7, GPR55, DPYSL5, MIR30B, VEGFA, PSMA5, SOCS1, TBX21, GDI1, TNFAIP6, LOXL3, IL4, LAG3, INHA, TMEM176A,
TGFB1, CBFB, ARHGEF2, PSMA2, SOCS5, IL2, PITX3, PRDM16, PTPRS, SEMA6C, CTLA4, WNT3A, QKI, TMEM178A, PSMB4, ZC3H12A, CAV3, PSMA1, CNTFR, MIR137, PSMB2, SLC4A2, PSMB9, WNT7A, TLR4,
EFNB3, FSTL3

Gene set: GOBP_NEGATIVE_REGULATION_OF_CELL_DEVELOPMENT
negative regulation of cell development
Exact source: GO:0010721
